Organism: Homo sapiens
Source: Enrichr library PFOCR Pathways 2023
Set type: genes read from a pathway figure of a published paper
Resource: https://pfocr.wikipathways.org/

Genes (9):
RUNX1, LMO2, LDB1, TAL1, GFI1, NOTCH1, ETS1, GATA1, GATA2

Set: PMC7195839 F4
Study: PMC7195839
